# Human papillomavirus 143 transforming protein (gene: E7)

Organism: Homo sapiens
Source: Enrichr library Virus-Host PPI P-HIPSTer 2020
Set type: human proteins that interact, or are predicted to interact, with a virus or viral protein
Resource: http://phipster.org/

Genes (25):
ARHGEF4 BRCA1 CSNK2A1 EGFR ELAVL1 EZR FN1 GRB2 HSPA5 MSN PCBP2 RAD23B RB1 RBL1 RBL2 SQSTM1 SRC STAT3 SUMO1 SUMO2 TARS1 UBC UBD VARS1 VHL
